LDLR (Homo sapiens): relations recorded in curated interaction databases

LDLR interacts with ACE2 (BioGRID) [PMID 37499664]; ADAM30 (BioGRID) [PMID 33961781]; AP1M2 (BioGRID/HPRD) [PMID 11157985]; APOB (IntAct/HPRD) [PMID 12031600, 24447298]; APOE (IntAct/HPRD) [PMID 12036962, 20030366, 24447298]; APOH (IntAct/DIP) [PMID 20223219]; B3GNT2 (IntAct/BioGRID) [PMID 26186194, 28514442, 33961781]; BRD1 (BioGRID) [PMID 31753913]; BRICD5 (BioGRID) [PMID 33961781]; CA9 (BioGRID) [PMID 28692057]; CANX (BioGRID) [PMID 16257961]; CBR3 (IntAct/BioGRID) [PMID 26496610]; CCN6 (BioGRID) [PMID 33961781]; CD1B (BioGRID) [PMID 33961781]; CD36 (BioGRID) [PMID 9555943]; CFTR (IntAct) [PMID 36012204]; CMA1 (BioGRID) [PMID 33961781]; CREBBP (IntAct/BioGRID) [PMID 18660751]; CTSG (BioGRID) [PMID 33961781]; CUL3 (BioGRID) [PMID 35563538]; CXCL16 (BioGRID) [PMID 33961781]; DAB1 (BioGRID/HPRD) [PMID 9837937, 10380922, 10827173]; DAB2 (BioGRID) [PMID 11247302]; DEFA1 (IntAct/BioGRID) [PMID 28514442]; DEFA1B (IntAct/BioGRID) [PMID 28514442].
LDLR interacts with DEFB123 (BioGRID) [PMID 33961781]; DEFB136 (BioGRID) [PMID 33961781]; DLK2 (IntAct/BioGRID) [PMID 28514442, 33961781]; DNAJC10 (BioGRID) [PMID 33961781]; ECEL1 (BioGRID) [PMID 33961781]; EDN3 (BioGRID) [PMID 33961781]; EGFL6 (IntAct/BioGRID) [PMID 28514442, 33961781]; FBXO6 (BioGRID) [PMID 32409323]; FCGRT (IntAct/BioGRID) [PMID 28514442, 33961781]; FFAR1 (BioGRID) [PMID 33961781]; FGF11 (BioGRID) [PMID 28027390]; FICD (IntAct) [PMID 16257961]; FLT1 (IntAct) [PMID 17962812]; FOXD4L6 (BioGRID) [PMID 33961781]; FSTL4 (BioGRID) [PMID 33961781]; GINM1 (IntAct/BioGRID) [PMID 26186194, 28514442, 33961781]; GOLGA8G (BioGRID) [PMID 33961781]; GREM2 (BioGRID) [PMID 33961781]; H4C1 (BioGRID) [PMID 30804502]; H4C11 (BioGRID) [PMID 30804502]; H4C12 (BioGRID) [PMID 30804502]; H4C13 (BioGRID) [PMID 30804502]; H4C14 (BioGRID) [PMID 30804502]; H4C15 (BioGRID) [PMID 30804502]; H4C16 (BioGRID) [PMID 30804502].
LDLR interacts with H4C2 (BioGRID) [PMID 30804502]; H4C3 (BioGRID) [PMID 30804502]; H4C4 (BioGRID) [PMID 30804502]; H4C5 (BioGRID) [PMID 30804502]; H4C6 (BioGRID) [PMID 30804502]; H4C8 (BioGRID) [PMID 30804502]; H4C9 (BioGRID) [PMID 30804502]; HLA-DRB3 (BioGRID) [PMID 33961781]; HSP90B1 (BioGRID) [PMID 16257961]; HSPA5 (BioGRID/HPRD) [PMID 10906332, 16257961]; IGFL3 (BioGRID) [PMID 33961781]; IGSF5 (BioGRID) [PMID 33961781]; KATNBL1 (BioGRID) [PMID 33961781]; KIR2DL4 (BioGRID) [PMID 33961781]; KLK15 (BioGRID) [PMID 33961781]; KLK5 (BioGRID) [PMID 33961781]; LDLRAP1 (IntAct/BioGRID/HPRD) [PMID 12221107]; LGALS1 (BioGRID) [PMID 33961781]; LIPG (BioGRID) [PMID 33961781]; LRPAP1 (IntAct/BioGRID/HPRD) [PMID 7822276, 20030366, 28514442, 33961781]; LYZL1 (BioGRID) [PMID 33961781]; MAP4 (IntAct/BioGRID) [PMID 21988832]; MFAP5 (BioGRID) [PMID 33961781]; MGAT4C (IntAct/BioGRID) [PMID 28514442, 33961781]; MMP2 (IntAct) [PMID 25613181].
LDLR interacts with MTIF3 (IntAct/BioGRID) [PMID 32296183]; MYLIP (BioGRID) [PMID 21685362, 21734303, 22109552, 23382078, 26666640, 32727844]; NCR3 (BioGRID) [PMID 33961781]; NRSN1 (BioGRID) [PMID 33961781]; NTN5 (BioGRID) [PMID 33961781]; P2RX2 (BioGRID) [PMID 33961781]; PCSK9 (IntAct/DIP/BioGRID/HPRD) [PMID 17435765, 18250299, 18753623, 22081141, 23085658, 25613181]; PDIA3 (IntAct/BioGRID) [PMID 17170699]; PDIA4 (BioGRID) [PMID 16257961]; PF4 (BioGRID/HPRD) [PMID 11986215]; PI15 (BioGRID) [PMID 33961781]; PIH1D1 (BioGRID) [PMID 28515276]; PRG2 (IntAct/BioGRID) [PMID 26186194, 28514442, 33961781]; PRG3 (IntAct/BioGRID) [PMID 28514442, 33961781]; PRNP (BioGRID) [PMID 36543142]; RAB5A (IntAct/BioGRID) [PMID 31980649]; RNF4 (BioGRID) [PMID 29180619]; SH2D3C (IntAct/BioGRID) [PMID 31980649]; SLC39A7 (BioGRID) [PMID 33961781]; SLURP1 (BioGRID) [PMID 33961781]; SNCA (BioGRID) [PMID 31686426]; SNX17 (BioGRID/HPRD) [PMID 12169628]; ST14 (BioGRID) [PMID 33961781]; TAFA2 (BioGRID) [PMID 33961781]; TAFA3 (IntAct/BioGRID) [PMID 28514442, 33961781].
LDLR interacts with TGOLN2 (BioGRID) [PMID 35696571]; TIMP3 (BioGRID) [PMID 33961781]; TLE5 (IntAct/BioGRID) [PMID 32296183]; TMEM106A (BioGRID) [PMID 33961781]; TMEM192 (BioGRID) [PMID 33545068]; TMPRSS13 (BioGRID) [PMID 33961781]; TOP3B (BioGRID) [PMID 35748872]; TRIM37 (BioGRID) [PMID 32908313]; TRIM67 (BioGRID) [PMID 36215168]; TSPAN15 (IntAct) [PMID 26686862]; TSPAN5 (IntAct) [PMID 26686862]; TYW3 (IntAct/BioGRID) [PMID 28514442, 33961781]; USP2 (BioGRID) [PMID 26666640]; UST (IntAct/BioGRID) [PMID 28514442, 33961781]; VIRMA (BioGRID) [PMID 29507755]; WEE2-AS1 (BioGRID) [PMID 36168628]; WNT10A (BioGRID) [PMID 33961781]; WNT3A (BioGRID) [PMID 33961781]; WNT7A (IntAct/BioGRID) [PMID 28514442, 33961781]; ZFP41 (IntAct/BioGRID) [PMID 26186194, 28514442, 33961781]; ZNF408 (IntAct/BioGRID) [PMID 28514442, 33961781].